Organism: Gallus gallus
Source: Gene Ontology annotations
Aspect: biological process
Evidence codes: IEA electronic annotation

Genes annotated directly (1):
- AXIN2 (axin 2): involved in, IEA

Further genes annotated to more specific terms (1):
- HDAC10 (histone deacetylase 10)

GO term: regulation of mismatch repair
Any process that modulates the frequency, rate or extent of mismatch repair.
Identifier: GO:0032423
Parent terms: is a regulation of DNA repair
Regulates: regulates mismatch repair
Child terms with annotated genes: positive regulation of mismatch repair (1)
